GO term: androgen receptor signaling pathway
Species: Rattus norvegicus
Database: Gene Ontology annotations
Description: A nuclear receptor-mediated signaling pathway initiated by an androgen binding to an intracellular receptor of the nuclear receptor protein family, and ending with regulation of a downstream cellular process, e.g. transcription.
Identifier: GO:0030521
Synonyms: androgen receptor signalling pathway; nuclear-receptor-mediated androgen receptor signaling pathway
Parent terms: is a nuclear receptor-mediated steroid hormone signaling pathway
Aspect: biological process
Evidence codes: IBA biological aspect of ancestor; IDA direct assay; IEA electronic annotation; IMP mutant phenotype; ISO sequence orthology; ISS sequence or structural similarity

Genes annotated directly (9):
- Rwdd1 (RWD domain containing 1): involved in, IBA; IEA; ISO
- Psmc3ip (PSMC3 interacting protein): involved in, IDA PMID:11739747
- Andpro (androgen regulated protein): involved in, IMP PMID:8262963
- Park7 (Parkinsonism associated deglycase): involved in, ISS; ISO
- Cst11 (cystatin 11): involved in, ISS
- C13h1orf116 (similar to human chromosome 1 open reading frame 116): involved in, IBA; ISO
- Scgb2a1 (secretoglobin, family 2A, member 1): involved in, IBA; ISO
- Ar (androgen receptor): acts upstream of or within, ISO | involved in, IMP PMID:2341409; IBA; ISO
- Pias2 (protein inhibitor of activated STAT, 2): involved in, IMP PMID:9920921

Genes annotated directly: involved in, IEA; ISO (4):
- Ddx17 (DEAD-box helicase 17)
- Ddx5 (DEAD-box helicase 5)
- Tmf1 (TATA element modulatory factor 1)
- Zmiz1 (zinc finger, MIZ-type containing 1)

Genes annotated directly: involved in, ISO (6):
- Nkx3-1 (NK3 homeobox 1)
- Zdhhc7 (zDHHC palmitoyltransferase 7)
- Kdm4c (lysine demethylase 4C)
- Kdm3a (lysine demethylase 3A)
- Rhoxf13 (Rhox homeobox family member 13)
- Daxx (death-domain associated protein)

Genes annotated directly: acts upstream of or within, ISO (4):
Dnaja1, Fkbp4, Rhoa, Ube3a

Shown not to apply (1):
- Ar : involved in, ISO
